Organism: Homo sapiens
Source: Harmonizome dataset GO Biological Process Annotations 2015
Set type: biological process

Genes (285):
GNAO1, CD36, BCL2, TOR1A, PTPRN, GPX2, OLR1, PRNP, PDK2, ADIPOQ, STK26, ABL1, TPM1, GCLC, ROMO1, MSRB3, GPX8, ETS1, PSEN1, ETFDH, HMOX1, LCN2, AKT1, RGS14, PLK3,
MAPK7, ALS2, TRPM2, NDUFS8, GPX4, LPO, JAK2, DHRS2, STAT6, TRAF2, HDAC6, DPEP1, HBB, LRRK2, GATM, THBS1, KRT1, SCGB1A1, LIAS, CDK1, GPX5, GPX7, RCAN2, COL1A1, KLF4,
FOSL1, SELENOK, VNN1, PRKD1, IPCEF1, MSRB1, ERCC1, FER, CCR7, PRDX6, KLF2, BAK1, MT3, PDCD10, OSER1, ECT2, P4HB, MAPK8, GSS, CA3, SOD3, COQ7, CYP11A1, UCP2, TP53INP1,
TXNL1, APEX1, CYP1B1, EZH2, MPO, MGST1, PXDNL, WRN, PYCR1, S100A7, CHUK, EDN1, NFE2L1, LCK, AXL, PDGFRB, PARK7, SPHK1, SLC25A24, SETX, SGK2, PPP2CB, KDM6B, UCN, STAR,
PRKN, CDK2, HP, HYAL1, TXNIP, AGAP3, CYGB, CLN8, MICB, NR4A3, DGKK, SFTPC, GPX1, SRXN1, PTPRK, MGMT, HTRA2, ATRN, NR4A2, CD38, CRYAB, PNPT1, CYP2E1, EGFR, EPX,
NGF, PON2, DUSP1, DHCR24, LIG1, JUN, GAB1, ERO1A, RAD52, STAT1, IL6, VKORC1L1, PPARGC1A, SELENOP, FGF8, GLRX2, APTX, ADAM9, XPA, CRYGD, PDLIM1, SOD1, AREG, CYCS, SCARA3,
AIF1, ADPRS, ATOX1, SOD2, TAT, ZNF580, PSMB5, PPIF, AQP8, NDUFA6, LONP1, NDUFS2, TXNRD2, STX2, RRM2B, ERCC6, ABCC2, SDC1, HAO1, OGG1, EGLN1, PINK1, NFE2L2, SIRT2, MBL2,
PXN, MTF1, NAPRT, NUDT1, PNKP, TPO, IL18BP, UCP3, TXN, HYAL2, NDUFB4, APOE, MMP14, PRDX5, PTGS1, RBM11, MMP3, STK24, RELA, BNIP3, SLC7A11, ERCC2, ERCC8, DDIAS, PCGF2,
GSTP1, MAP2K1, MPV17, FOXO3, KCNC2, ARG1, PRDX1, KPNA4, TXNDC8, ERCC3, AKR1C3, BAD, PARP1, STX4, MAP3K5, PRKRA, GJB2, ETV5, PAX2, TNFAIP3, GCLM, PRDX2, PKD2, IDH1, FOXO1,
BTK, CPEB2, SRC, G6PD, PRDX3, GPX3, GPX6, OXR1, APP, SLC23A2, ANGPTL7, PSIP1, SIRT1, APOD, FKBP1B, MB, ADA, STK25, CAT, PLEKHA1, NDUFA12, PTGS2, MSRB2, OXSR1, TRPC6,
NFKB1, FXN, SNCA, ANXA1, ZNF277, TRPA1, MDM2, AQP1, VRK2, FABP1, STC2, RHOB, ADNP2, DUOX2, ATP7A, TXN2, GSR, ALDH3B1, SELENOS, CCL19, TXNRD1, FOS, PRKAA1, TXNDC2, PPARGC1B,
CCS, TMEM161A, DUOX1, NET1, PTK2B, MSRA, NEIL1, PXDN, TACR1, CHRNA4

Gene list: response to oxidative stress
Any process that results in a change in state or activity of a cell or an organism (in terms of movement, secretion, enzyme production, gene expression, etc.) as a result of oxidative stress, a state often resulting from exposure to high levels of reactive oxygen species, e.g. superoxide anions, hydrogen peroxide (H2O2), and hydroxyl radicals. (Gene Ontology, GO_0006979)
Link: http://amigo.geneontology.org/amigo/term/GO:0006979
